GO term: pancreas development
Species: Canis lupus familiaris
Database: Gene Ontology annotations
Description: The process whose specific outcome is the progression of the pancreas over time, from its formation to the mature structure. The pancreas is an endoderm derived structure that produces precursors of digestive enzymes and blood glucose regulating hormones.
Identifier: GO:0031016
Parent terms: is a animal organ development
Child terms with annotated genes: exocrine pancreas development (2); endocrine pancreas development (12); determination of pancreatic left/right asymmetry (3)
Aspect: biological process
Evidence codes: IBA biological aspect of ancestor; IEA electronic annotation

Genes annotated directly (1):
- MET (MET proto-oncogene, receptor tyrosine kinase): involved in, IBA

Genes annotated directly: involved in, IEA (6):
- FOXF1 (forkhead box F1)
- HNF1A (HNF1 homeobox A)
- HNF1B (HNF1 homeobox B)
- ILDR2 (immunoglobulin like domain containing receptor 2)
- PROX1 (prospero homeobox 1)
- PTF1A (pancreas associated transcription factor 1a)

Further genes annotated to more specific terms (16):
DSG2, CCDC40, PDPK1, NPHP3, DNAAF1, PAX4, IL6R, PDX1, CDK6, EIF2AK3, PAX6, RFX6, FOXA2, BMP4, SRP54, MNX1
